GO term: regulation of glucagon secretion
Species: Bos taurus
Database: Gene Ontology annotations
Description: Any process that modulates the frequency, rate or extent of the regulated release of glucagon.
Identifier: GO:0070092
Parent terms: is a regulation of peptide hormone secretion
Regulates: regulates glucagon secretion
Child terms with annotated genes: negative regulation of glucagon secretion (2)
Aspect: biological process
Evidence codes: IEA electronic annotation; ISS sequence or structural similarity

Genes annotated directly (2):
- IL6 (interleukin 6): involved in, ISS; IEA
- MTERF4 (mitochondrial transcription termination factor 4): involved in, IEA

Further genes annotated to more specific terms (2):
- LEP (leptin)
- SRRM3 (serine/arginine repetitive matrix 3)
